# pyruvate transmembrane transport

Organism: Sus scrofa
Source: Gene Ontology annotations
Aspect: biological process
Evidence codes: IEA electronic annotation

The directed movement of pyruvate across a membrane.

Genes annotated directly (2):
- SLC16A3 (solute carrier family 16 member 3): involved in, IEA
- SLC16A7 (solute carrier family 16 member 7): involved in, IEA

Further genes annotated to more specific terms (3):
MPC1, MPC1L, MPC2

Identifier: GO:1901475
Synonyms: pyruvate membrane transport
Parent terms: is a pyruvate transport; is a carboxylic acid transmembrane transport
Child terms with annotated genes: pyruvate import into mitochondria (3)
